microRNA set: regulation of BMP signaling pathway
Species: Mus musculus
Database: miEAA, miRPathDB GO Biological process mature

microRNAs (8):
mmu-miR-148b-3p, mmu-miR-133b-3p, mmu-miR-125b-2-3p, mmu-miR-1960, mmu-miR-148a-3p, mmu-miR-201-5p, mmu-miR-133a-3p, mmu-miR-152-3p
